Organism: Mus musculus
Source: Alliance of Genome Resources disease annotations
Evidence codes: IEA electronic annotation

Associated genes (1):
- Mrps7 (mitchondrial ribosomal protein S7): implicated via orthology, IEA based on MRPS7 (Hsa)

Disease: combined oxidative phosphorylation deficiency 34
A combined oxidative phosphorylation deficiency typically characterized by congenital sensorineural deafness, increased serum lactate, and hepatic and renal dysfunction that has material basis in homozygous or compound heterozygous mutation in the MRPS7 gene on chromosome 17q25.1.
Identifier: DOID:0111497
Synonyms: COXPD34; MRPS7-related condition; syndromic sensorineural deafness due to combined oxidative phosphorylation defect; syndromic sensorineural deafness due to COXPD; syndromic sensorineural hearing loss due to COXPD
Parent terms: is a autosomal recessive disease; is a combined oxidative phosphorylation deficiency
